Organism: Saccharomyces cerevisiae S288C
Source: Saccharomyces Genome Database phenotype annotations

Genes whose perturbation gives this phenotype (1):
- VSB1 (Vsb1p): null, classical genetics, rate of internalization of plasma membrane lysine transporter Lyp1 is increased relative to wt in th PMID:42114997

Phenotype: protein/peptide distribution: abnormal (lysine)
Parent terms: is a protein/peptide distribution: abnormal
